Kinome_1154
Homo sapiens, DSigDB

Evidence: kinase inhibitor profiling, Roche panel

Targets (2):
- DYRK1A (dual specificity tyrosine phosphorylation regulated kinase 1A): Ki 6.30957 nM
- ROCK2 (Rho associated coiled-coil containing protein kinase 2): Ki 3.98107 nM
